medium-chain fatty acid metabolic process
Macaca mulatta, Gene Ontology annotations

The chemical reactions and pathways involving a medium-chain fatty acid. A medium-chain fatty acid has an aliphatic tail containing 6 to 12 carbons.

Identifier: GO:0051791
Synonyms: medium chain fatty acid metabolic process; medium chain fatty acid metabolism; medium-chain fatty acid metabolism
Parent terms: is a fatty acid metabolic process
Child terms with annotated genes: lauric acid metabolic process (2); medium-chain fatty acid biosynthetic process (6); medium-chain fatty acid catabolic process (4)
Aspect: biological process
Evidence codes: IBA biological aspect of ancestor; IEA electronic annotation

Genes annotated directly (1):
- ACAD9 (acyl-CoA dehydrogenase family member 9): involved in, IBA; IEA

Genes annotated directly: involved in, IEA (4):
LOC699486, ACADM, CRAT, CROT

Further genes annotated to more specific terms (8):
- ABHD1 (abhydrolase domain containing 1)
- ABHD2 (abhydrolase domain containing 2, acylglycerol lipase)
- ABHD3 (abhydrolase domain containing 3, phospholipase)
- ACOT7 (acyl-CoA thioesterase 7)
- CYP4A11 (cytochrome P450 family 4 subfamily A member 11)
- CYP4A45 (cytochrome P450 family 4 subfamily A member 45)
- LOC697753
- OXSM (3-oxoacyl-ACP synthase, mitochondrial)
